Organism: Homo sapiens
Source: Enrichr library Rummagene signatures
Set type: gene sets mined from supplementary tables of open-access papers
Resource: https://rummagene.com/

Labelled down (199):
ACACA, ACBD3, ACOX3, ACSL3, ACSS3, ADIPOQ, AGL, AGPS, AIF1, ALDH1A3, ALDH5A1, ALOX5, ANXA1, AOC3, APOA1, APOA2, APOH, ASS1, ATXN10, BLVRA, BNIP1, BPHL, C3, C4A, C4B,
C4B_2, C7, C9, CA2, CA3, CALU, CAMK1, CANT1, CCL2, CD1D, CD74, CD81, CDIPT, CEL, CFB, CFH, CFI, CHGA, CKAP4, CLEC3B, CLU, CNN2, COG4, COPS3, CORO7,
CP, CPNE1, CPPED1, CROT, CRTAP, CSN2, CTPS1, CTR9, CTSB, CYBB, DCP1B, DCTN4, DECR1, DOCK2, DOCK5, DOCK7, DOCK8, DTX3L, DYM, EML2, EML3, ENPEP, EPS15L1, EPS8, FABP4,
FCGRT, FGA, FGB, FHIT, FHL2, FKBP10, FKBP15, FN1, FSCN1, GAA, GALNS, GATM, GC, GLO1, GLRX, GM2A, GMFG, GNAI2, GNB4, GNL1, GPS1, GRB2, HEBP1, HK3, HMGB3,
HMGCS2, HMOX1, HPX, HSPA4L, IBA57, IGF2R, INPP5D, ISY1, ISY1-RAB43, ITGAM, ITGB2, ITIH2, ITIH5, LNPEP, M6PR, MAPKAPK2, MATR3, ME2, METAP1, MIF, MNAT1, MPO, MRC2, MYO18A, MYO1B,
NAAA, NAGLU, NANS, NAPRT, NCF4, NCKAP1L, NCSTN, NDUFA11, NHERF4, NMRAL1, NQO2, OSTC, P4HA1, PCK1, PDE5A, PDIA6, PDXDC1, PDXDC2P, PEA15, PFDN2, PGLYRP1, PHGDH, PKN2, PLIN3, PLOD1,
POGLUT1, POSTN, PPT1, PRPSAP1, PSAP, PTGFRN, PYGM, QTRT2, RAB5B, RAC2, RBM22, RBP1, RBP2, RBP4, RCN1, REG4, RETN, RNASE2, RNASE3, RNF20, RPRD1B, S100A11, SDCBP, SDF4, SDS,
SERPINC1, SERPINF1, SLC39A14, SLC9A3, SOD3, SORD, SPON1, SREK1, STAT6, STK10, STX6, TFRC, TMED2, TMTC3, TMX1, TPP1, TTR, TWF2, TXNDC5, UBE3C, VCAN, VIM, VWA5A, ZCCHC3

Gene list: PMC6053177-pone.0200680.s007.xlsx-Down-regulated proteins-Symbol Name
Study: PMC6053177
